GO term: molybdopterin synthase activity
Species: Canis lupus familiaris
Database: Gene Ontology annotations
Description: Catalysis of the conversion of precursor Z to molybdopterin, the final step in molybdopterin biosynthesis.
Identifier: GO:0030366
Parent terms: is a sulfurtransferase activity
Aspect: molecular function
Evidence codes: IEA electronic annotation

Genes annotated directly (1):
- MOCS2 (molybdenum cofactor synthesis 2): enables, IEA
